protein monoubiquitination (GO:0006513)
Drosophila melanogaster, FlyEnrichr library GO Biological Process GeneRIF

Set type: genes linked to the term through PubMed papers that mention both

Genes (9):
- 8680145
- comm (commissureless)
- Nedd4 (Nedd4)
- N (Notch)
- Asx (Additional sex combs)
- Fancl (fancl)
- Rtf1 (Rtf1)
- CG11700 (uncharacterized protein)
- Fancd2 (Fancd2)
